Organism: Mus musculus
Source: Alliance of Genome Resources curated wild-type expression
Aspect: anatomical structure

Genes expressed here (1):
- Gpx7 (glutathione peroxidase 7): (TS23, RNA in situ) PMID:21267068

Structure: midbrain arachnoid mater
Identifier: EMAPA:17792
Parent terms: is a brain arachnoid mater; part of midbrain meninges
